# increased size of the ventral pancreatic bud

Organism: Xenopus laevis
Source: Xenbase phenotype annotations

An increase in the size of the ventral pancreatic bud.

Genes whose perturbation gives this phenotype (2):
- dkk1.L (dickkopf WNT signaling pathway inhibitor 1 L homeolog): mRNA injection PMID:17507400
- dkk1.S (dickkopf WNT signaling pathway inhibitor 1 S homeolog): mRNA injection PMID:17507400

Identifier: XPO:0129605
Synonyms: enlarged ventral pancreatic bud
